GO term: enzyme activator activity
Species: Rattus norvegicus
Database: Gene Ontology annotations
Description: A molecular function regulator that increases a catalytic activity.
Identifier: GO:0008047
Parent terms: is a enzyme regulator activity; is a molecular function activator activity
Child terms with annotated genes: GTPase activator activity (237); acetyltransferase activator activity (12); cyclase activator activity (10); superoxide-generating NADPH oxidase activator activity (7); peptidase activator activity (53); kinase activator activity (151); phosphatase activator activity (30); sphingolipid activator protein activity (1); DNA polymerase processivity factor activity (2); tyrosine 3-monooxygenase activator activity (1); L-dopa decarboxylase activator activity (1); ornithine decarboxylase activator activity (4); phosphatidylcholine-sterol O-acyltransferase activator activity (5); lipase activator activity (28); ubiquitin-protein transferase activator activity (17); recombinase activator activity (2); DNA strand exchange activator activity (1); tRNA methyltransferase activator activity (1); guanyl nucleotide exchange factor activator activity (7); nuclease activator activity (2)
Aspect: molecular function
Further genes annotated only to more specific terms: 539
Evidence codes: IBA biological aspect of ancestor; IDA direct assay; IEA electronic annotation; ISO sequence orthology; ISS sequence or structural similarity

Genes annotated directly (9):
- Eed (embryonic ectoderm development): enables, IBA; IEA; ISO
- Gpr158 (G protein-coupled receptor 158): enables, ISS; ISO
- Apobec1 (apolipoprotein B mRNA editing enzyme catalytic subunit 1): enables, IDA PMID:9792439
- Clpsl2 (colipase-like 2): enables, IEA; IBA
- Cyb5b (cytochrome b5 type B): enables, IDA PMID:12668680
- Sec14l2 (SEC14-like lipid binding 2): enables, IDA PMID:11226224
- Clps (colipase): enables, IDA PMID:8203536; IEA; IBA; ISO
- Arl1 (ARF like GTPase 1): enables, ISS; ISO
- Park7 (Parkinsonism associated deglycase): enables, ISS; ISO

Genes annotated directly: enables, ISO (30):
Abl2 Cox17 Dad1 Ddost Dpm2 Dpm3 Ercc5 Fxn Idh3b Idh3g Krtcap2 Mdm4 Mlh1 Msh2 Nanos1 Nanos2 Nanos3 Plaur Pold2 Prkcd Prkce Prkra Rack1 Sdhaf4 Sirt1
Suz12 Timeless Timp2 Wfdc21 Xrcc4

Genes annotated directly: enables, IBA; ISO (4):
Mid1ip1, Acbd6, Dnmt3l, Ramac

Genes annotated directly: enables, IEA; ISO (17):
- Abl1 (ABL proto-oncogene 1, non-receptor tyrosine kinase)
- Cflar (CASP8 and FADD-like apoptosis regulator)
- Coq8a (coenzyme Q8A)
- Coq9 (coenzyme Q9)
- Ctsa (cathepsin A)
- Fam47e (family with sequence similarity 47, member E)
- Fnip1 (folliculin interacting protein 1)
- Gm2a (ganglioside GM2 activator)
- Kat2b (lysine acetyltransferase 2B)
- Ncor2 (nuclear receptor co-repressor 2)
- Parp1 (poly (ADP-ribose) polymerase 1)
- Polr2a (RNA polymerase II subunit A)
- Por (cytochrome p450 oxidoreductase)
- Sfrp2 (secreted frizzled-related protein 2)
- Slx4 (SLX4 structure-specific endonuclease subunit)
- Snca (synuclein alpha)
- Wdr4 (WDR4 tRNA N7-guanosine methyltransferase non-catalytic subunit)

Genes annotated directly: enables, IEA (8):
Dcp1a, Dcp1b, Mgst2, Lrcol1, Ltc4s, Bcas3, Alox5ap, Apoc2

Genes annotated directly: enables, IBA (4):
Casp3 LOC102551819 Ssbp1 Wrnip1
